# SCDAL (stem cell derived angiogenic lncRNA)

Organism: Homo sapiens
Source: LncTarD

Positively regulated targets (1):
- GDF6 (growth differentiation factor 6): Ischemic heart disease, interact with protein, angiogenesis(+); PMID 34319658
